# proteolysis

Organism: Homo sapiens
Source: Harmonizome dataset GeneRIF Biological Term Annotations
Set type: biological term
Association: gene-biological term associations from literature-supported statements describing functions of genes
Measurement: association by literature curation

The hydrolysis of proteins into smaller polypeptides and/or amino acids by cleavage of their peptide bonds. (Gene Ontology, GO_0006508)

Genes (334):
CXCL12, LY96, CREB3, TPI1, CDKN1B, NPR2, PARL, AVEN, LONP2, FBXW8, IGFBP4, F13B, KLF5, EEF1A1, UCHL5, CAPN2, ENG, PLAT, TSPAN12, ELAVL1, KMT2A, DPP4, SERPINE1, KMT5A, DDB1,
FBLN1, F5, SPPL2A, HTRA2, CCND1, PXN, EGFR, SOCS6, CCNE1, HIF1A, TFRC, PAK1, IL33, ADAM17, ADGRE2, CDC25A, HDAC1, JAG1, TNNI3, ABCA1, APP, GRN, AKAP10, NPR3, MBL2,
OPA1, IDE, NPR1, PRSS12, USP14, TGFA, NR3C1, MMP3, MLH1, CDK1, CXCR4, CTSG, POLQ, FN1, IGFBP5, SPPL2B, XPC, NOTCH1, MYOD1, F3, F8, PARK7, B2M, RAB11FIP1, VLDLR,
MARCKS, NUB1, TNFSF13B, HSPE1, CEP250, PIN1, CUL4B, PTK7, NPPA, ANAPC1, MET, FAM20C, USP17L9P, WWP1, F13A1, CLEC2A, VCAN, APH1A, MUC2, GATA6, CST7, MSTN, TGM2, GFAP, PTPN11,
CUL4A, TPO, KLK3, EDNRB, GDF2, IGFBP3, VWF, SERPINA7, SENP8, TIMP3, ANXA1, GAS2L3, CDKN1A, PCNA, CASP3, STAT2, GLI3, CREB3L2, TNF, HABP2, APBB1, CAPN3, PSMD7, IRF9, A2M,
RPA1, FBXW7, PSMD4, EIF3E, CDKN2A, ST14, FOXO3, SPN, DELEC1, CAMP, CD40, PLK1, UBD, PTK2, CTNND1, FURIN, DUSP1, DEFB1, USP18, WT1, SHC1, COIL, IFNAR2, VHL, KDR,
F2, ADAM22, NGFR, LIG3, CDC20, JPH1, CTSL, ATXN3, ELANE, YWHAE, BCAR1, RELA, NMRAL1, PSME3, MYC, RBL2, UTRN, RBP3, CTNNB1, PTPRM, KRT8, MIR490, FOXM1, NFKBIA, LONP1,
RPS2, STAT3, NCSTN, TRIM28, SPARC, ITGB1, RARA, RAF1, SPINT1, DCD, DST, ADRM1, FLNC, TMEM106B, SKI, UBC, APC, PKD1, FGF2, CCNB1, PSEN1, EPCAM, NCF1, UBE3A, HSPB2,
ESR1, PCSK9, STAR, SSRP1, YY1, PML, MAPK1, NUP98, FZR1, DLGAP5, MAPK14, NCOR1, LRP8, SMPD1, COP1, PRKD1, MMP9, ADAMTS1, PLG, EIF4E, CTSZ, FGF23, TP53, VCP, ECPAS,
ADAMTS5, IL6, CHEK2, ALCAM, PAPPA, OSM, CASP8, DMD, PSMB8, CASP1, PREP, AGER, CAPN1, ADAMTS13, DDIT4, SRC, ERBB2, PPM1D, CD44, TTR, MME, BRAF, REST, MUC7, SHH,
CST3, TXNL1, ADAM10, VAV1, NAE1, USP7, MMP7, UBA2, RAD17, AKT1S1, DTL, BLMH, PLAUR, NLRP1, GHR, SPTAN1, JUNB, TRIM25, MMP1, APOB, SKP2, STEAP3, PPARG, CDSN, HGF,
FBXO7, AGT, DAG1, IGF2BP2, ECSCR, DEFA1B, CHEK1, CDH1, GSK3A, IGSF1, CTSS, UBQLN2, GLI2, SFTPD, HMGB1, MMP14, MAPT, BTRC, THYN1, ITGA5, HSPG2, LRP1, DIO2, CREB3L3, PTGS2,
JPH2, CTSD, NFKB2, JAK2, COMMD1, NPEPPS, CAST, NPSA, HUWE1, GLI1, UNG, HLA-B, RAD21, CASP7, CACNA1A, COPS5, TYK2, NFKB1, IRS1, RTN4R, TGFB1, TNFRSF1A, MDM2, HRAS, HTT,
CCNF, HSPB1, AFG3L2, DLL1, TYMS, IL6R, GSK3B, CDK2, PAH
